Gene set: Cardiovascular Diseases
Species: Homo sapiens
Database: Enrichr library GeDiPNet 2023
Set type: genes associated with a disease
Resource: http://gedipnet.bicnirrh.res.in/

Genes (266):
ATP2B1, PKHD1, EDN1, GLYAT, RNF43, MTHFR, PGPEP1, THAP9, SPTBN5, LIN54, DBH-AS1, BICC1, PLEKHG1, C22orf31, LIPC-AS1, SORT1, RERE, CYP11B2, SORCS3, WNT2B, LINC02227, CERT1, GRK5, HNRNPFP1, TCHP,
ATL1, HOXC4, ZCCHC7, DELEC1, APOE, NCALD, ICAM1, DCUN1D5, WT1-AS, PAQR5, PDYN-AS1, BACE1, LINC00452, S1PR2, ZFPM2, UBN1, HRCT1, CYP2C19, C5orf67, ZC3HC1, DPEP1, CCDC170, CASC15, THADA, VDR,
CRP, ADO, NPY, SWAP70, VCAM1, CST3, MYEOV, DDX23, UBASH3B, HIPK2, FUT2, KANK2, PRDM6, ABCF3, C1QTNF4, DLEU7, PRKCE, UNC13D, HP, HGFAC, LINC02245, ALG9, TMEM72-AS1, UHRF1, HOTTIP,
FES, KDM2B, LIMA1, TNNT2, CASZ1, CCND2, PAX2, CRTC1, ZFAND2A, MPO, CADPS2, OPRL1, AXIN1, TANGO2, LDLR, TIMD4, NAA38, CACNB2, PON2, HOXB3, HS1BP3, CMIP, SVEP1, TTC41P, PDE10A,
CHDH, FGD5, RGL3, ATXN2, NOS3, HMGCR, MACROD1, SLC12A2, RUVBL1, WRN, PLPP3, MXI1, APOB, UPF3A, UNC5C, PLCE1, ACE, EBF2, EFCAB13, HNF1A-AS1, MXD3, ARL15, NFKBIA, ABHD17C, CCND2-AS1,
DBH, IL1RAPL1, HIBADH, ENPEP, GML, LINC01312, BAHCC1, RPS6, SCAF1, DNMT1, PALM2AKAP2, ALDH1A2, PCSK9, DLEU1, CFDP1, CCL2, FBN2, TARID, SOS2, JPH2, CETP, REXO1, GIT2, AGT, LPL,
PKD2L1, APOLD1, NPNT, ZNF831, CPEB2, LCORL, LINC01122, ALB, NHERF2, ADRB1, ADK, LIPC, ZNF268, CDKAL1, SLC9B1, DLG2, NAV1, LSP1, ZDHHC18, OR10AD1, FREM1, MAD1L1, LINC01344, GUCY1A1, PNKD,
RORA, CLCN6, ADH1B, CACNA1D, USP34, EBF1, NPR1, PRKAG2, GPX1, NFATC2, MEPE, PDILT, CCDC148, PLCB1, INPP5A, TERF2, GOSR2, ARHGAP42, GTF2I, CBS, HPR, LHFPL2, TMBIM1, ADCY9, TBC1D19,
NPC1, KPNA4, MECOM, NPPB, PREX1, NKAIN4, NMT1, HSF2BP, HOXB-AS3, SOX6, NDUFAF6, ODAD2, DOCK7, MYO9B, CDCA5, CABCOCO1, VWF, CARINH, CELSR2, SORBS1, AAGAB, PHF13, SELE, BANK1, AGAP1,
MYBPC3, PON1, DNAJC27-AS1, TXNL4B, LPA, ATG7, YES1, GH1, ANO5, ZPR1, LINC02646, SEPTIN9, SLC7A1, SH2B3, C1GALT1, MCF2L, LINC02576, TNC, COL4A1, NT5C2, MRAS, ABCG8, DPYSL2, GRK2, TSPOAP1-AS1,
PRDM16, APCDD1L-DT, LINC01169, LINC01478, C1QTNF7-AS1, INSR, GCKR, BCAS3, HOXB5, FTO, RNF214, IFT38, HIVEP2, PTGS2, HSD17B12, APOC3
